Set: Osteopenia and sparse hair
Species: Homo sapiens
Database: Enrichr library Rare Diseases AutoRIF Gene Lists
Set type: genes associated with a disease
Resource: https://amp.pharm.mssm.edu/geneshot/

Genes (14):
- CD19 (CD19 molecule)
- EDA (ectodysplasin A)
- EDAR (ectodysplasin A receptor)
- EDARADD (EDAR associated via death domain)
- EXT1 (exostosin glycosyltransferase 1)
- FGFR3 (fibroblast growth factor receptor 3)
- GNAS (GNAS complex locus)
- NBAS (NBAS subunit of NRZ tethering complex)
- PTH (parathyroid hormone)
- RAD21 (RAD21 cohesin complex component)
- RECQL4 (RecQ like helicase 4)
- SLC25A24 (solute carrier family 25 member 24)
- SRL (sarcalumenin)
- TRPS1 (transcriptional repressor GATA binding 1)
